Organism: Homo sapiens
Source: ChEA3, ARCHS4 co-expression library
Content: the 300 genes whose expression follows the factor's most closely across public RNA-seq samples

Co-expressed genes (300):
ZBTB8B, TCF23, ZNF793, ZNF850, NPFFR1, HCAR1, ZNF713, ZNF506, FAM221A, CA5A, AP4S1, CCDC122, U2AF2, ZNF431, ZNF674, ZNF826P, OLA1P3, PKD1L2, BCAS4, ZBTB8A, KIR3DX1, PPP5D1P, TRIM73, ZNF891, ZNF774,
MORN3, GANAB, ZNF716, ZNF626, OR7D2, SPATA6L, MCF2L2, TSLIG3C, ATP1A4, MINK1, NANOG, ZNF556, ADGRD2, SZRD1, FOXL2NB, ACOT11, ZNF90, NFE2L1, TMEM266, APH1A, MPV17L, WTIP, CATSPERG, GNB1, HDGF,
TAOK2, CFAP69, NXNL2, ATXN7L3, ASPA, TRAF7, TLCD2, FAM228B, PRPF19, GTF2IP7, ZNF320, SDF4, GLB1L3, GALR1, ZNF665, TMEM213, IZUMO2, USP5, ZNF471, NELFB, C5AR2, MRPS17P1, NUCB1, TMEM105, PDCD6IPP2,
LRRC57, CYP27C1, RAB35, PCDHGA8, MGAT4B, MOGS, BAG6, TSPAN10, NMNAT1, SLC35E3, DAND5, ABCA9, LHFPL5, MOGAT3, CENPB, LRRC59, NUGGC, PRRC2A, INO80C, GTF2IRD2, EFCAB3, UPF1, ZNF675, PRR19, ARF3,
HYKK, SEC61A1, CCDC169, PRKCSH, SH2D3A, TPH2, SKA1, PCDHA4, F2RL3, ZNF8, RAB1B, CYB5R5, NPAP1, P4HB, ACBD7, CFAP92, PCDHB1, RILPL1, P2RX5-TAX1BP3, ZNF273, INPPL1, EIF4G1, PPP1R9B, GEMIN6, CHMP4B,
ZNF383, PCDHGA6, HTN1, PTPA, ZNF785, TIGD1, SLC22A25, ZNF99, FAM227A, PGBD4, KIF6, HNRNPL, XPNPEP3, NOP9, FAM168B, DVL1, INTU, CAPNS1, SLFN12L, ZNF829, ZNF382, TMC2, HELB, EIF4H, CABP4,
CLUH, RAB5C, FER1L5, PLEKHD1, LINC02210, ZNF208, KCTD19, AKT1, ACOXL, TMEM192, FBXO48, GRINA, PKM, CNKSR3, KCNV1, SLC25A16, DAPK2, TMEM212, ZNF814, ZNF554, PDE11A, RPS6KA5, DNAJC5, ZFP42, DELEC1,
INTS1, BLTP2, AKR1B15, PTGR2, ZDHHC15, GABPB2, POU5F2, HNRNPUL2-BSCL2, CLPTM1, ZNF568, SCAF1, ZNF70, ARHGDIA, CNR2, PSPN, PPP6R1, ZNF385C, FBXO15, EFCAB6, SBF1, ZNF519, YKT6, CCDC38, CCDC125, SLC52A1,
PAAF1, ZNF843, BNIP3P28, TMEM259, RNFT2, CA5B, ANAPC2, NOMO2, VARS1, ASB3, SLC26A8, ZNF101, SEPTIN14, SMG5, ISY1-RAB43, GJC1, OTUD6A, CHRNA7, MFN2, TBC1D9B, HNRNPUL1, ANKRD52, SACK1F, EFCAB12, PDZD7,
LRRC74B, SLC4A2, DRC8, PRDM5, TCAF2, NCMAP, PCBD2, MTFMT, ZNF26, CCDC30, ZNF562, NACC1, HINFP, SREBF2, PES1, ZNF726, PDE4C, PRKACA, SLC14A2, KDM5C, PXMP4, FLII, LAMP1, ZNF100, ZNF557,
ADAMTSL3, BNIP3P37, AMD1P4, ATP1A1, SNRNP70, IRAK1, FRK, EEF2, ZNF587, TCEANC2, ZNF969P, MAZ, TMEM78, CEACAM22P, STPG1, CDC42BPB, FAAP24, CATSPERB, HDLBP, CFAP221, ASB18, ARSG, TAF8, CCNB3P1, POLN,
OPRD1, AP1S1, HTRA4, RAD23B, RDH13, COX18, GNB2, AGO3, CCDC150, SHISA9, LYPD5, SCRIB, ZNF490, ERF, CIC, ZNF321P, TLE5, ATN1, TRAPPC2, SLC9A4, SFXN2, NEURL4, HIRA, CYP4F8, SPTLC3

Transcription factor: ZNF486 (zinc finger protein 486)
